ductus venosus
Mus musculus, Alliance of Genome Resources curated wild-type expression

Identifier: EMAPA:17343
Parent terms: part of venous system
Aspect: anatomical structure

Genes expressed here (5):
- Pdlim7 (PDZ and LIM domain 7): (TS26, knock-in reporter) PMID:24278323
- Adam8 (a disintegrin and metallopeptidase domain 8): (TS22, RNA in situ) PMID:15580619
- Acta2 (actin alpha 2, smooth muscle, aorta): (TS19, immunohistochemistry) PMID:8905017
- Dcn (decorin): (TS24, RNA in situ) PMID:7961765
- Cenpu (centromere protein U): (TS21, RNA in situ) PMID:15116101
